# Left ventricular thrombus

Organism: Homo sapiens
Source: Human Phenotype Ontology gene annotations

A blood clot (thrombus) localized in the left ventricle. Left ventricular thrombus is a serious complication of acute myocardial infarction and also of non-ischemic cardiomyopathies.

Genes with this phenotype in their diseases (1):
- F8 (coagulation factor VIII): X-Linked Thrombophilia due to Factor VIII Defect (OMIM:301071, 1/1)

Identifier: HP:0040412
Parent terms: is a Abnormal left ventricle morphology; is a Abnormal thrombosis
